Gene set: PMC2894618__F2
Species: Homo sapiens
Database: Harmonizome dataset PFOCR Pathway Figure Associations 2024
Description: Lineage relationships of cells originating in the otocyst (Pathway Figure Optical Character Recognition, )
Study: PMC2894618
Link: https://pfocr.wikipathways.org/figures/PMC2894618__F2.html
Set type: pathway
Association: protein-pathway associations extracted from figures in published literature
Measurement: association by literature curation

Genes (10):
- SOX2 (SRY-box transcription factor 2)
- HEY2 (hes related family bHLH transcription factor with YRPW motif 2)
- FGFR3 (fibroblast growth factor receptor 3)
- ATOH1 (atonal bHLH transcription factor 1)
- FGF8 (fibroblast growth factor 8)
- PROX1 (prospero homeobox 1)
- GLI3 (GLI family zinc finger 3)
- SHH (sonic hedgehog signaling molecule)
- FGF20 (fibroblast growth factor 20)
- FGFR1 (fibroblast growth factor receptor 1)
